Factor: PBX3 (PBX homeobox 3) (part 2 of 4)
Species: Homo sapiens
Database: GTRD 20.06
Method: at least one ChIP-seq meta-cluster of the factor in the promoter, -1000 to +100 bp from the transcription start site

Bound genes, continued:
UVRAG NDE1 TMEM33 NPM3 ENSG00000206145 GTF3C6 NPHP4 PREP AC015845.2 RNA5SP179 PHC1 WDR11-DT MBP MIR4650-2 NLK SGSM1 ENSG00000228274 PPHLN1 SNAPC1 AL353740.1 ENSG00000255507 PAX9 ENSG00000271355 LOC124907725 AC026316.2
POLN NARS2 TSPAN32 NDUFA12 GPR63 STK10 MYEF2 RASAL2 LRRC28 NCAPD3 FBXL6 VIM-AS1 ELF1 IKBKB-DT JMJD8 RPUSD2 DLC1 DNAJC27 AC011601.1 BPNT1 HDAC2 LOC102546299 DDX5 ENSG00000244086 SUN1
PTPRC-AS1 EIF3B ITGAM ZNF568 ZNF213 ZNF511-PRAP1 AL442067.1 RAB10 GLIS3 RPL7A FKBP5 ENSG00000189423 ABLIM1 SLC8A3 ZNF766 ENSG00000273812 AC079447.1 AP004609.3 RAG1 SNHG29 SERINC4 AL357500.1 MAP1LC3B2 DYNC1I1 DRC8
INTS3 ENSG00000224128 SNHG25 ENSG00000261227 TRIM52 NUP153 SACS TXNL1 STIM2 THAP3 RILP PTPN22 ADAM11 ENSG00000269646 DPY19L1 CASP8AP2 PPP1R12A ENSG00000255663 LSP1 GRK5 HMGB2 CLCNKA ENSG00000245904 NKAIN1 WDR5B-DT
HABP4 EPC2 APC2 ZNF394 ZNF736 CEMIP MFSD12 AC096992.2 CDH15 ANAPC5 PARGP1 RPAIN SOSTDC1 STX5 NCAM1 HK2 ASNS PLD3 ZSWIM7 WDR6 PPP4C ZNF491 ENSG00000272104 ENSG00000230731 PGRMC2
ZNF474 ITGA11 AC010485.1 TMEM68 CFAP45 RBM23 MDP1 ACTR3C PRAF2 FBXO43 EPS15 AC004241.4 TMEM184A GAS6 LOC124900447 AP4M1 ZNF384 ENSG00000253760 MAN1B1 ATP7A CHMP1B C17orf75 AC142472.1 ADD1 POMT2
LUM TTC8 ZNF587B ZBTB12 PTGES2 PGS1 HORMAD2 IQGAP2 RGS16 MED14 ZC3H7A SMAP2 MIR4730 BX323046.1 C2orf42 RARA FGD3 LOC100131041 ST6GALNAC2 ENSG00000282996 SLC35H1 CLASP2 AL136361.1 ENSG00000259280 ITGBL1
AC087521.3 MIR6832 LINC02846 MYO1C TTC32 GALNTL5 POGK CRYGN ERCC4 CLDN6 ENSG00000227702 ENSG00000259521 IL10RA RFT1 AATBC ENSG00000256640 ENSG00000230621 LINC01592 ASCC2 CDK15 RNASEH1-DT ZNF655 YY1 SNRPC SHLD2
ENPP2 CLK4 ENSG00000237054 PGAM1 SNHG20 ROBO3 THAP2 GEMIN8 PSMA3 ENSG00000248227 AC019197.1 ENSG00000253701 MIR1284 MAPRE2 PPEF1 LINC02511 SLC71A2 PEF1 EXD2 SEC13 PHF14 ENSG00000279322 LOC124901449 ERC2 PPP1R3F
IGHA1 ENSG00000278041 DCLRE1B TBL2 FAM227B PLXNB2 JAKMIP1-DT LOC101928796 NDUFAB1 ROR1-AS1 LOC100421347 LAMB1 GAS2L3 ENSG00000266959 PIKFYVE PLEKHM1P1 KLB ACTN1 AKAP5 NDUFB1 SRSF1 SSU72-AS1 SF3B4 EGF KIAA1671
CMKLR2 AC117386.2 HDAC3 AP5Z1 TTC4 DCAF16 ENSG00000177738 ENSG00000272192 IDNK TCEANC METTL13 RPS20P29 AC093821.1 MASCRNA ENSG00000253133 ZNF280D AP002907.1 ENSG00000267241 ATXN7L1 AAMDC PTPN23 SNORD48 ENSG00000229612 RDH11 WWC1
AC004817.3 SMYD3 LRRC27 FOXO3 MAP4K1 FUBP3 CYTH2 AC013451.2 LIN28B AL353803.4 EIF4E2 MROH6 GEMIN4 YDJC HSP90B1 ENSG00000273674 CNTROB GNA11 PNKD AC002456.1 MOK FAM186A NCAM2 IFT56 SFR1
RTN4 PVT1 LOC124904546 KRTAP5-AS1 SLC39A1 TNFRSF13C ENSG00000235790 CHLSN KIFC3 LYRM7 UFD1-AS1 LINC02541 DONSON POLQ ENSG00000267604 AC068389.2 MAF1 MIR578 LINC02217 MIR4795 CIDECP1 GON7 ACOT11 ENSG00000230140 NBPF1
HMCES AKAP1 IL19 FKBP1A SHF SNRNP35 HLA-DPA1 RBM18 PPP1R35 POLM MED27 GJC1 LINC01690 SELPLG AC106028.5 C1QTNF6 MAP3K8 EXOC2 DOHH SLC33A2 CD37 AC011773.1 LOC107985789 TPM4 RNU6-410P
SEC14L5 STARD13-AS ENSG00000277496 MED23 LINC00706 ACTA2 ZNF34 PSMA3-AS1 UBA2 TOP6BL STN1 HECW2 SAMD13 ENSG00000254699 JAM3 ENSG00000261242 SLC15A4 RNF122 CYFIP2 ENSG00000280426 SAPCD1 DNAJC9-AS1 SLC25A42 ATP6V1G2 AC125603.3
GHRL FAM184A DHRS4L2 RAB18 MYH14 MBD6 CORO1B DOCK11 GTPBP8 RDM1 ATG101 TRAJ47 ZWINT TVP23B ENSG00000224235 HACE1 BCAT1 ALPL PABPC5-AS1 ENSG00000257912 GCAWKR RNPC3 RNU4ATAC ZSCAN16 PER1
PDZD7 PARP1 SFT2D1 MLF1-DT FARS2-AS1 ACTG1 CPSF2 DDX39B PGD RIPOR3 TNRC18 AC243585.2 ZNF875 ENSG00000217643 C22orf31 ZNF235 KCNAB3 PITPNM2 ENDOG PAXIP1-DT ENSG00000149557 ENSG00000280104 AC015923.1 AHCY ENSG00000167774
GDPD4 PARP14 ENSG00000272162 DNMT3B NOXA1 ZNF143-AS1 AGT AL031123.2 DDX31 DHX38 ENSG00000283635 PFN4 CST3 PIR FGFRL1 IARS2 ZDHHC14 ANKRD37 GOLGA3 EIF4B PEX11B TLR5 SP7 TFPI TSSK3
FABP3 PTPA PCSK4 MMP12 TBX2 TRAJ23 PCCA ENSG00000282870 THADA RNVU1-34 ORMDL2 PDE7A TMEM79 HLF SCML1 HSPA1A AC104564.5 LEMD2 TMEM218 AC123595.2 MYL12-AS1 LINC01635 RNU6-107P ARSB UNC45A
CGRRF1 ENSG00000256028 TXN KAT2A COG2 LCTL EMSY-DT EXOC8 TRIP4 AL606534.2 AL590714.1 PXMP4 ENSG00000271853 CNOT11 NAALADL2 PDE8A ENSG00000235237 PBX2 GLT8D1 AC137590.2 LINC02104 LTBP1 ENSG00000255327 PHACTR2 MGAT5
ERCC2 ITGB1BP1 C1orf74 TRPC6P7 KATNB1 SLC25A5 BBOF1 EEA1 SNRPA MEAK7 LOC101927040 ATP5F1B PRKCSH CCDC150 AP001412.1 SLC38A2 IRF4 SH3BP5L MRPS15 SPART NDUFAF6 VRK3 LINC01168 GSDMB ENSG00000233492
RPL7P52 SYNCRIP BRMS1L ELL2 PRR29-AS1 AP1G2 ACBD4 ZFPL1 MT-ND4L SNORD55 MIR4479 MIR1208 ATP5PD AC068196.1 ENSG00000280607 NOL9 TBC1D14 OLA1 ITM2A CREB3L2-AS1 UGT2A3 ENSG00000228750 DEPDC5 ENSG00000233396 PIN1-DT
TTLL11-IT1 STX7 AC005355.1 ENSG00000258311 NCBP1 NUDT10 PALD1 MPP1 ZNF699 RASGRP1 GGCX ENSG00000225981 GTSE1-DT RBFA SRP14-DT LDLR COX20 ANKRD11 CHRM5 IFT140 NKTR SMARCA4 NUTF2P6 MARCHF9 GNG5
ENSG00000261220 CDH17 METTL2A PRDM11 PDE4DIPP6 ZNF532 NUDT3 PGPEP1L ANKRD26 MYLIP MFAP3 AL050403.2 MIR199A1 LOC124904154 ATP6V0A1 ENSG00000234811 ANKMY1 AL161937.1 SNX25P1 RGMB-AS1 AC022146.2 GAN ZNF674 PCK2 ZFAS1
ASPHD2 NPLOC4 KATNBL1P5 ABHD8 WDR49 KBTBD3 TCAF1 RNU5D-1 ZNF219 RABEP2 PAPOLA SLC25A30 HNRNPLL AC138393.3 AL157392.3 SYNGR4 AKNAD1 ENSG00000272967 ENSG00000278852 CSDE1 MYORG PIGC ENSG00000224260 WASL-DT ATXN7L3B
ENSG00000283138 SRPRA GNAZ ZDHHC4 CATSPERG NATD1 RPS6KB2 PHIP STAT5B ZBTB32 ILK GALC MTRES1 ZNF773 THUMPD3 SRSF4 KRTAP2-4 ENSG00000247324 CNEP1R1 ADRM1 SEC61G AP3M2 HLTF CEP131 GBE1
DHRS7B SLC6A9 ISL1-DT SSRP1 AC099508.1 ZNF395 ABI1 FAM76A PRDM5 EVI5 RBM10 FICD CDC42EP1 ENSG00000235028 TLE1 TXNDC17 ENSG00000237499 TENT4B ENSG00000217527 USP24 TBC1D13 AC011815.1 EEF1AKMT2 ITGA8 BLVRB
NR2F1 ZNF521 HPGDS ADAR BLZF1 SOX6 C1orf52 NOP53-AS1 ZNRD2 ZNF681 PRR14 SMAD7 SMG5 SNORD3J BTG2-DT PDK3 PPM1A ABCA1 LOC105376314 ENSG00000269038 ENSG00000253702 MFSD11 BANP CDIN1 INTS5
GALK2 SOCS1 CSMD2 SLC30A1 WNK1 MT-TI ENSG00000282827 CTNNA1 SPRYD7 ZNF827 ENSG00000232963 CCDC192 SOX2-OT LOC105377134 ZMPSTE24 TBX18 TIMM17B SEC31B ENSG00000272896 ADAP1 NEK6 PAXBP1-AS1 ENSG00000253777 PARD6G ENAH
TECPR2 HES4 ZNF576 POGZ TTI2 HDAC11-AS1 LIPH DHODH SUZ12 CYP27A1 CHCHD7 ATF3 BAZ1A-AS1 CYB561 POLE4P1 PGK2 ZNF417 RPS6 ENSG00000186940 CTNND1 CDH12 PHETA1 ZNF252P BSCL2 LYPLA2
UTP4 NRG1-IT3 RNU6-394P MUS81 SRP9 SYNM AC093512.1 ENSG00000227508 OAZ2 AMER1 EYA3 ANGPT2 GATD1 INO80B HOXA-AS3 LZIC ZNF429 AP003498.1 ZNF473-AS1 MXI1 KIF16B ENSG00000128438 CDH6 AL158817.1 WDR7
RAI14 TWF2 YAE1 URM1 Z98752.4 SLC17A8 ZNF100 AF111167.1 CLSTN3 ZZEF1 CPOX LRRC8A NFKBIA AC007952.6 PPP1R21 ILRUN AC108681.1 CD63 ENSG00000264668 RPRD1B PHKB VLDLR-AS1 LINC00426 RPL27A MIR4638
AP2M1 PNPLA8 CA5BP1 FAM81A ACSS2 PET100 P2RX7 MIR5692B COPB1 TRAM1L1 PRICKLE2-AS3 RNF123 ENSG00000275646 WIPF1 ENSG00000261002 ENSG00000197943 ENSG00000233858 NFKBIE TAF4 CEP19 DCPS H2AC16 LAMTOR4 PRO1804 ATXN3
MINCR ADGRG5 STARD10 HNRNPH3 ENSG00000279591 RPL10A TMED5 SART1 METTL5 RPSAP31 TTC9C SLC7A11 BCL9 AC133552.5 HSPA14 CD3G ENSG00000260795 OTUD4 RNU6ATAC32P SARS2 SMYD1 MT-ND5 AC002310.2 INKA1 CKLF
LATS1 CEP170 ENSG00000248528 BCL3 ENSG00000227710 RNU6-8 NECTIN1-AS1 AL139383.1 EIF4G3 OTUD6B-AS1 TXNRD2 PTCH2 CLCN6 TPH2 TMEM165 SLC38A2-AS1 ENSG00000250472 AMD1 GCNT2 TAF4B ENSG00000250644 PDXP TM4SF19-AS1 GNB4 ENSG00000224988
HGH1 WDR11 RPL39 PLEKHB2 AC010973.2 INTS6L LCP1 OXA1L-DT ENSG00000203709 ENSG00000263873 ITPRID2 AP5S1 SNTB2 CXCL8 SLC45A2 MIR6124 RAB38 CBX6 LOC124903037 NAA25 CCT3 YIPF2 DYNC2LI1 RUFY1 NOTUM
SLIT2 GSE1 ENSG00000225078 MIR4727 SYNE1 ENSG00000167807 BX649601.1 UBE2G1 IER5 ENPP3 AC022509.4 DTNA H2AC10P RFC3P1 ENSG00000240180 PIDD1 IRF7 ENSG00000268133 ENSG00000278979 SNX10 PIP5K1C GLOD4 BPGM MANSC4 P3H2
CKLF-CMTM1 ENSG00000278969 ENSG00000263934 AJ009632.2 ENSG00000234678 MFSD6L RANBP1 ZNF839 SHC4 HTR2A ZNF791 CD63-AS1 MBNL2 EN2 PDZRN3 AC005609.2 PIP4P1 HCFC1-AS1 AC006538.3 TOP3B TMEM71 LIN52 LINC01262 IRF8 RN7SL371P
WWP2 PRKD3 DHTKD1 EIF2AK3-DT LCMT1-AS1 DYM TTLL9 BMF NR4A3 MIR7849 ENSG00000214826 RABEP1 RN7SL692P RHBDD2 FAM86HP ENSG00000213443 LOC100506929 MYL6B-AS1 AC090617.1 MACROH2A1 ENSG00000196826 GNA14-AS1 BMS1 LIPA SLC7A11-AS1
RPP30 CHD9NB SGSM3 TSGA10 ZNF628 TEN1-CDK3 IL2RG RAB5IF TULP3 SUSD4 DNM2 COTL1 LRSAM1 PPIA ACBD3 M1AP KIF1B HOXD11 AL162741.1 APIP EIF4EBP3 LOC101927769 RPSAP54 TIMM13 ENSG00000283590
MRPL17 RFX2 PTK2 OSBP2 CAPRIN2 FLI1 AC055811.3 ENSG00000259687 ETFRF1 LINC00654 LBX2 AKAP1-DT DNAJC25-GNG10 USP40 RN7SL144P MTARC2 ENSG00000278144 SPON2 RXFP1 GATB HROB CCDC62 ENSG00000236352 FSD2 AL590438.1
PXK SLC35F5 RASA1 POLR2I PCSK7 DYRK1B HNRNPL FGD6 MON2 RERG ENSG00000259630 RTL9 APH1B ENSG00000235045 AC007881.2 MRPL16 EDRF1 RNU6-821P NAIF1 KIAA2012 ECHDC1 NRP1 MED7 ENSG00000267278 IL1R1
RDH13 IVD ANXA7 TMEM263-DT THEM4 ENSG00000228430 TEX2 SGCZ POU3F4 DNM1 PDK2 AC005606.2 TLX2 TGS1 PTOV1-AS1 ATG2A ACAD11 ENSG00000176912 ENSG00000258998 REXO5 LOC124900305 AC010267.1 MCOLN1 MT-TW SLMAP
KIFBP NUBP2 Z82244.2 SLC16A13 CDC42EP4 DPH5-DT AC109464.2 ENSG00000206120 MIR4529 AC004825.2 C12orf76 OGDH AC025370.1 ATP13A4 OCM NCKAP5-AS2 IBTK DHX33 IQCB1 PTMA PPARGC1A ZNF746 IL17D ENSG00000258568 MCTP1
PPP6C APOM LOC105369558 GGA3 ARHGDIG COMTD1 MIR3921 COPZ1 DARS1 MIR4676 SCAMP2 ENSG00000244559 CCDC191 NDUFA7 RHOA ELAVL2 TRIB2 ENSG00000235497 YBEY ENSG00000259943 ENSG00000236617 CHD1L RELT TIMM50 AC022364.1
DNAJB12 PAN2 STX16-NPEPL1 MIA3 ATM TMEM233 CRADD SOAT2 RN7SKP235 GIHCG PTRH1 PLS3 CZIB-DT ASTN2 LINC02981 ULBP1 NSL1 EYS GOLT1B MCFD2 DHPS MIR6070 ENPP5 ACYP1 ZNF554
MICALL2 TCEAL8 URI1 EFCAB14-AS1 KRIT1 AC007849.1 LINC02168 PLA2G7 ERI3 RLIM APTR MRPS9-AS1 RASGRF1 MIR191 FAM114A1 RNU1-38P MTLN NAT10 SEMA6D ENSG00000255513 CYP1B1 HDHD2 ABHD12 MIR4439 SEC23B
NFYC CDC45 ENSG00000273472 SLC4A1AP CXorf38 VAV1 LGR4 COPS5P2 MSH6 SSH3 GMIP DACT3-AS1 AFMID PRCP STUB1-DT ENSG00000224727 P3H1 INTS1 LINC01431 RNF139-DT UBXN4 SRSF3 MXRA7 TSPAN14 RHOG
MATR3 AC010205.1 GAS5 HAUS8 ATF1 AC008080.3 CHSY1 IL23R IL1RAP ENSG00000235968 GOT1-DT SCN8A BCL2L1 MIR4456 ENSG00000234699 SLC2A13 METTL2B RNF10 ENSG00000236021 LETM1 TIPIN ATP2B4 CCNJL CPVL ENSG00000258186
AASDH PSTK AC098934.4 IGFLR1 AL139286.2 NKX3-2 MIR4530 SWT1 CCDC51 ENSG00000213297 MBOAT2 EML3 SYNPR CSNK2A1 AC020978.5 CCDC28A AC048341.2 HFE LINC01739 RNF182 MAP3K2 ACOXL-AS1 EBP CASP9 IRF2BPL
ZNF225 LINC02412 ENSG00000258256 AL451085.1 STMP1 GPR35 SPPL3 ENSG00000271855 HUS1 KDM5A CYP1B1-AS1 ZKSCAN1 IMMP2L RIPK4 TUBAP11 LSM14A CAPN5 COQ7 SNX5 BLOC1S5-TXNDC5 CCDC184 ENSG00000259132 ENSG00000258881 ATP1A1-AS1 TXNL4B
CHD6 PSMD12 PDCD6IPP2 RN7SL346P ARL2 PMS2P4 FAM219A MXD3 STX18 PALLD ALKBH5 ENSG00000221514 ENSG00000064489 EVA1C AL353801.3 SCAMP1 ENSG00000273025 KDM3B HOXA5 ZNF790-AS1 LOC100652758 TMEM62 AC096920.1 FAM199X LOC101929609
MOV10 NAGK UBA5 TROAP XYLT1 ENSG00000268870 ENSG00000229539 ADAM3B RTRAF C19orf47 NXPE3 AC079385.3 AL355001.2 FSD1 ENSG00000275674 ZNF571 ZNF475 ENSG00000224078 SRSF11 TMEM156 LRRC1 CFAP20DC-AS1 CCL24 AC121338.1 TSC1
WASF3 EEF1D INHBA-AS1 MEIS3 ENSG00000276805 MT-TA ENSG00000239332 ENSG00000280217 ENSG00000205794 BNIP2 ADGRL1-AS1 SIPA1L1-AS1 ADGRF1 WRNIP1 GZF1 Y_RNA ENSG00000278861 ZBED5-AS1 NCOA6 CSGALNACT1 RNU6-570P TPI1 LINC01825 MAN1B1-DT ENSG00000260526
HSD17B14 AC011455.1 MBLAC2 CAPN1 DMXL2 ENSG00000282897 GOLGA8B ANAPC2 MARK2 FBXW5 PDXDC2P-NPIPB14P HACD1 H2BC14 TP53RK ANO4 CA13 DIDO1 AC011450.1 HPGD KMT5A AL157871.5 MAT2B PCDHGC3 GEMIN5 AP003119.3
ZCCHC14 ATG4B PER2 ADIPOR2 ENSG00000250910 GOPC MIR5689HG TAF1D SMOC1 H2AC20 ANKRD39 SRSF2 LRRC74B ENSG00000238266 LMNB1-DT ZNF165 METTL9 CUEDC2 PRKAG2 POLR2K ARID4B ENSG00000268364 SCLT1 CIROZ GPC5-AS1
ACAA2 SPICE1 SESN2 WARS2-AS1 TMEM121 ENSG00000233509 ZSCAN23 LOC124905716 LOC124900554 ENSG00000263293 PRRG2 CRYBB2P1 CEP57 LINC01708 HACD4 ENSG00000186184 ZFYVE21 CHUK SRGAP2C ARHGAP5 PPP2R5B RUNDC3B MBD5 HCP5 HDAC4
MIR4665 EXOC4 NCAPG EAPP COG7 ST6GAL2 SSBP1 ENSG00000277324 NALT1 SLC46A1 NGDN POU4F1 UMODL1 STXBP3 COX6CP5 RBMX LRRN3 BRF2 PLEKHM1 ESF1 EXOC1L VSIG1 CRTC2 TMED1 LOC105371597
CNTN1 LOC101927018 GPC6 AKAP7 UCHL1-DT PTP4A2 TES PHF1 NMD3 NDUFB3 ORC2 KLHL4 ENSG00000233639 SAT1 IFT38 PTPRH ENSG00000224758 LOC124903413 LMTK3 HSPD1 ENSG00000228393 TARDBP RNU6-857P MAU2 AL450003.1
ENSG00000228340 ENSG00000220412 DDX39A QTRT2 MBIP TIMP2 CLASRP SPOP HOOK2 ENSG00000272476 RELA CXCR6 GTF2A1-AS1 CDNF RPS6KA2 FAM111A METTL17 GPATCH4 ENSG00000141858 AC008705.2 ENSG00000245750 EIF3H NBPF19 ENSG00000267375 AC018521.4
FBN1-DT MYLK ARHGEF1 ACTL6A AOAH UNC119B ENSG00000276494 AC104316.2 PARLP1 PRDM2 CCNB1IP1 TRDMT1 HORMAD2-AS1 IGFBP4 EI24 SIRAL2 RNVU1-19 ANLN SLC5A2 USP8 GLT8D2 WDR74 NOL4L-AS1 CYP2R1 CACNG8
RAB33B RPS6P10 GALNTL6 DRAP1 FHOD3 COL9A2 CDK20 PEX6 PLCL1 KHSRP CENPM MICOS10 MAGED2 LINC00254 CDH24 MT-TE GADD45A EWSR1 ENO2 AP001189.5 AC100832.2 TMBIM4 RPLP0 RNU6-1039P ENSG00000272663
BACC1 SPC24 FYTTD1 TRNAU1AP ENSG00000258691 TMEM18 HNRNPUL1 RPL38 ENSG00000124593 MIR3661 GPR108 MIR22HG ENSG00000267764 PIP4K2B NRIP1 CDK2 DPH6-DT ZMYND11 ZBTB40 NCSTN NFATC3 CDYL PPM1M SESN3 BCL2L13
TLCD3A ENSG00000226819 AL353708.1 ENSG00000232947 LINC00410 TBL1X ABCC3 TP53 LOC124903670 AXL ZNF518A LRRC63 DBP COX19 PABIR3 PROX1 KLHDC3 ZNF749 ENSG00000227790 AL121759.2 CELF2 POU2F2 COPS4 NRDE2 HCFC2
LOC105375341 PRRT2 HOXD8 ZFAND3-DT YWHAH TM9SF1 CFLAR-AS1 ENSG00000277108 ZNF888 ANKRD6 EGLN3 RFX8 SUFU KLHL18 GTF2H4 NSG2 CDK10 DNAJC9 RPL11 BICD2 TBC1D2 YTHDF2 MVD LINC01275 RNU6-482P
SNORA78 AC022447.2 MARCKS SSR2 ANKRD1 POLR2F-AS1 TPGS1 PIK3CA GLRA3 EIF4G2 ZNRF2 RAET1E-AS1 ZNF614 C17orf67 AC004895.1 LOC122526780 MTMR11 UPF3A ITPRIP ARL14EP SMIM19 ENSG00000262691 NFIB AL662844.4 H2BC21
RBM14-RBM4 BROX ENSG00000224032 CCND3 DNLZ SMIM12 USP6NL AC099541.1 TCEA2 PCGF1 IL6 TRIM7 CREBL2 CFAP298-TCP10L CD274 ENSG00000283234 MTOR ZNF559 RNU5E-6P AL122125.1 THRAP3 SRBD1 AC092807.3 TMEM178A ENSG00000249740
KARS1 PRKCE SLC24A1 GK5 ENSG00000228161 KRTAP2-3 MRPL37 RECQL4 KU-MEL-3 SLC4A8 ENSG00000279613 TRIM56 SDCCAG8 ENSG00000233730 NPW ENSG00000255443 LOC100128993 AL590302.1 BAZ1A ENSG00000233825 ENSG00000223473 ENSG00000259685 HOXB-AS1 GRHL3 ARIH2
ZNF253 AC083880.1 MUTYH TMEM154 ARAF COQ5 STAG3L4 STX2 ACIN1 ID3 ERLEC1 KEAP1 ZNF517 CREB5 PPP5D1P P2RX6 ABCG1 VAMP4 ARHGAP21 NUAK1 JRKL CNRIP1 LTBP2 MIR638 GALM
ENSG00000228201 TOB1 ARID2 AC026470.2 NUDT6 NGEF CEP126 SCUBE1-AS1 YEATS4 LOC101929494 UTP6 ENSG00000224666 ENSG00000257135 TPD52L2 CDKL1 ENSG00000240338 ADD3 NBPF12 POLR1HASP GRIK1-AS3 QSOX2 AP006287.2 GIT2 TIMM10 MIR4311
PTPN23-DT MIR27A LOC105370777 HSPBAP1 TCOF1 CECR2 STARD3NL AF124730.1 SPTBN1 ENSG00000227540 RASSF8 RBAK-RBAKDN FOS CFAP298 ZNF25 ING3 ARFGAP3 ENSG00000280321 LOC105371757 POFUT1 SPEN CNOT1 NAXD MPP4 EXOC3L4
STEAP1 SIL1 SLN ACSL1 ADARB1 LAMTOR1 AC005703.1 TBC1D32 TRIM35 ENSG00000259867 ENSG00000251523 UBXN2A DLG1 AL031772.1 ACSF3 MZT1 LETM2 OTULIN-DT AC074050.2 FHL1 ALKBH7 WWTR1-AS1 ENSG00000274605 WWOX-AS1 ENSG00000267905
CALCOCO2 KIF22 ZNF826P MDK DPYD-AS1 ENSG00000276496 RPL23AP5 HLA-DQB1 SPECC1L-ADORA2A MIR3164 GINS3 PRR13 PLD1 KCMF1 AK3 PDXK VAV3 KHDC1 FAHD2A TTC3 AL591212.1 AP005202.1 MRPS18B PDCD11 GTSE1
FBXL7 ADAMTS4 UBA6-DT BMP2K-DT LINC00515 ENSG00000276784 C10orf143 FKBP4 WNK2 CELF6 RFXAP LINC02731 ENSG00000197182 ENSG00000266013 FIGNL1 CD101 DNAJC28 RNVU1-3 WSCD1 ZNF43 CRTC3 FOXRED2 ZNF876P ZNF674-AS1 TUBA4A
C5orf24 MEF2C SMAD6 NIPSNAP2 LINC02002 CDK6 GPR155 PUS1 RNU6-992P EPHB4 FNBP4 TOMM20 CLTB AC113398.2 ZKSCAN4 SMAP1 ENSG00000115239 MAPK6 DOT1L NLGN1-AS1 MIR6089 SUMO1 LOC101928782 ENSG00000237775 MRPS31
MIR5197 AC016907.2 AL512791.1 TMX4 AC009133.2 VARS2 METTL15 RAD54L ELMO1 TIGAR AP000997.3 CARS2 ENSG00000227671 MIR4422HG IMPA1 AC017083.1 MT-TS2 ZNF57 ENSG00000267699 NOL7 ALG8 AL160006.1 ENSG00000227803 DYNLT4 NUP42
GYS1 RNU5A-1 IRS2 AC005342.1 PITX1 ZNF503 MTHFD1L PRC1 FASTKD3 BIRC3 EXPH5 POLR1E FZD6 H3-3B RHEB UNKL RN7SL738P AL360268.1 C11orf58 CCND1 INTS2 EMG1 FIBP NOL8 EPM2A
ENSG00000224134 ZBTB21 DCAF11 SNORD84 KDM4C CREB3L2 AMOTL1 AC012055.1 C1GALT1 FAM156A HLA-B H2BC3 CAPN8 RPL5P11 AL109976.1 CFAP52 NFIL3 TDP2 GDF11 GPR39 CDK5RAP1 RNU6-277P RUNX3 MED24 LRP2BP
RBM33 AL390816.2 LPP IER2 IVNS1ABP ENSG00000271380 CDK5RAP3 GRIP1 ARPC5 KCTD2 GPN3 UBFD1 KMT2D ENSG00000146147 LINC01843 GMDS PAK1IP1 GASK1B VPS72 SPRY4 UBR1 AL033381.1 SUPT16H PGBD4 MAP3K9
ENSG00000251301 ITPA ZMAT2 DCTN2 FASTKD5 CIMIP5 RAD23A TNC CREB3L1 MIR4487 TJP2 PIGH AC021422.1 ENSG00000227398 PTGES2-DT PRDX2 UBA6 SNORA24B TRAIP MIR210 CALM3 TIMM23 DESI2 STAT1 KIF2C
ENSG00000261472 HLA-A S100A10 ZNF419 PIERCE2 NDST4 TCIM PIK3R5 TOM1 ENSG00000254929 SNX32 TRPM8 LDLRAD4 TDRP ENSG00000278963 AC145124.1 CDK4 AC008735.2 AAGAB OSBPL5 AKAP11 FLJ38576 ENSG00000273961 PGP MAP3K5
GPM6B HAND2 TRAJ54 PODXL2 AC005837.4 APOL3 AL139142.1 AL162408.1 ELK1 CFLAR TPMT PCDH9 AC083801.2 RBM33-DT DMTF1-AS1 SRP19 DST RGMA HECTD3 RBM8A RN7SL26P PGAP4 IDE UBE2B UBE2D2
ENSG00000265342 SH3PXD2B PARVA NELFB EPRS1 ITK CRACD NEK8 CXXC4 WSB2 HAGHL AAAS LIG3 ENSG00000250654 VDR MIR6509 ADRB1 INPP5B TRMT1 AC074031.1 CYP51A1 SYP ZMYM5 AL020996.1 CHTF18
LRRC61 ENSG00000255432 RPS17 AC010504.1 H3C1 LINC01056 PABIR1 H4C13 ICAM2 RNU6-481P CDK5R1 ZDHHC9 GRINA RPL17-C18orf32 TAS1R3 SORBS1 USP48 EPHA1-AS1 PAPPA ZNF329 RIMS2 TAGLN3 NAMPT LOC105375924 ZFAND2B
ENSG00000260992 ENSG00000273269 INO80B-WBP1 NFATC4 ZNF844 SRRM5 NDUFAF5 ENSG00000261471 RGMB CHPT1 DNAAF19 SYT17 NABP2 PTPN2 GLIPR1L1 ENSG00000274760 RNF43 SGO1 NPM1 ENSG00000229357 COL3A1 ATG14 LOC101927687 RNU6-531P CFL1
AL163953.1 SLX9 MAP3K12 MAPK10 POM121L2 KLKP1 PRIMPOL SMAD3-AS1 SRP72P2 H3C7 WNT10A ASPSCR1 ZNF530 WEE2-AS1 DOP1A ZNF829 RNU1-1 PHKA2 RPL36A-HNRNPH2 KIF21A AP4B1 GABRE AC012150.2 SCMH1 PICALM
FYRD1 ZNF737 PISD C1orf50 AC087623.1 POLI ENSG00000279925 LOC105377155 AC007405.3 ZNF223 SMC3 ENSG00000283299 MEIS2 PRKD2 ADISSP TCF21 ENSG00000267986 CCNL2 PCYOX1 SDHAF1 TMCC2 UPP1 ZNF22-AS1 PC ZNF714
ENSG00000269473 ENSG00000223721 FCER2 AKAP3 LINC01614 GBP2 MAP7D1 TAF12 AGK-DT NACC1 LIMCH1 RN7SL813P RNA5SP222 AL449266.1 ENSG00000270876 HOXB-AS3 SREBF2 ENSG00000278217 LINC00853 EFCAB11 AC004233.2 BAX ENSG00000273167 CFAP276 REST
ENSG00000268858 SIGIRR CPSF3 ENSG00000266844 RSRP1 CCZ1B MDC1 KLHL26 TSR3 ETV5 HIKESHI BTG1 CSF2RA NOL10 ARHGAP42 AC005540.1 ENSG00000236307 MHENCR IL34 LINC01479 SRGAP1 AJUBA USP42 ERCC5 PKNOX2
CCDC125 FAM149B1 MIR1288 LAMA3 MIR4539 AC008738.1 VGF ENSG00000235420 DAD1 SLC22A15 UPF2 ARHGAP40 ANKRD36C GAB1 FAM111A-DT CDC37 FAS CHEK2 TBC1D16 ATP5MK FBXW7 DNAJC10 COXFA4 MME NRBF2
GUCY1B1 ACKR2 SPHK2 RSF1 HPD HOTAIRM1 SLC29A1 ENSG00000258159 KDM4B FAM174B TBC1D1 ENSG00000257221 LOC105370103 HAUS3 NDUFS2 CALR3 FAM169BP JPH1 EXOSC8 PIM2 TMEM60 MGP ENSG00000269107 HDGF RCCD1
BCO1 ENSG00000279040 AL161421.1 IMPDH2 ENSG00000267002 ZNF32 ENSG00000235586 CCDC63 AL121970.1 AC084018.1 CNIH1 KAZN AC091820.2 CCDC74B FAM86C2P DCAF17 CZIB ENSG00000248458 PPP3CA KLHL11 SMG1P5 BMPR1B DDX6 SERINC3 LOC101927588
ZSWIM8 PCDH18 S100A2 TRAPPC12 TTYH2 ENSG00000230310 ZNF557 ENSG00000277444 ENSG00000279407 ENSG00000249209 UPP2 NEURL3 MIR3945HG ENSG00000246560 KDM6A SNORD13 ENSG00000244039 SHARPIN ENSG00000235013 ENSG00000228459 H1-4 LINC02371 HSPE1-MOB4 IL31RA ANKHD1-EIF4EBP3
BMP1 ENSG00000268643 ZNF346 MLST8 C9orf78 UGDH-AS1 RRM2B LOC124902280 AC002480.1 ABCB1 GSDME SSBP2 CPSF4L HMGCR AC096736.1 ARF6 ENSG00000277056 TTC28 ENSG00000234350 STARD6 DAPP1 AC108058.1 KIAA2013 AC008735.1 LY6K
PLXNC1 CNPY4 INTS6 SPEG MIR4482 DYNLT3 PARL MT-TH ALS2 GRID1-AS2 AMACR MTA3 HINFP CTC1 LINC02453 AC098614.1 AC134043.2 HOXB9 ZNF569 CWC15 LZTS2 ERLIN2 HSPA5-DT LINC00687 AC006581.1
E2F4 ENSG00000166848 FGF5 LOC101929460 LINC01152 AC048344.4 THOC1 ENSG00000279840 ENSG00000255073 RMI2 UBE2E1 RNPC3-DT PCGF2 HOMEZ USP34 GTPBP4 POLR3B SDE2 MIR4757 TATDN1P1 NECAB2 SSBP3 ENSG00000273340 MIR128-1 ENSG00000257718
PPM1B RNF126 SLC37A1 RALA SLC18A1 LOC102723670 WDR48 AC022784.6 AC110769.2 PRPF4 CHM TRD-AS1 MAGEB2 RC3H1 C3orf70 CTBP2 ENSG00000267582 RNVU1-15 ACTMAP ENSG00000249352 HAUS7 HYLS1 LOC646012 AC114808.1 ENSG00000283064
ACVR1 PMAIP1 RPS6KB1 RNU6-1262P CDK9 PPIB QPCTL MT-CO1 ASCC3 UBAC1 RPL13AP27 ZFHX4-AS1 HIVEP1 RNU6-681P EFL1 LINC02889 HEXB SP1 IST1 AL359710.1 TNFRSF10B COG3 ENSG00000244300 SNX24 COPRS
ATP6V0E2 B4GALT3 AC073626.1 ENSG00000229751 LDHA NOPCHAP1 ATF5 DEFB124 ENSG00000281311 PRR11 EFHC1 RPL36 MSN ENSG00000228065 COX5A MRPS14 COL16A1 CHAC2 RN7SL30P SAR1B AL021408.1 RHOB DYNLT2B SMC6 PKIA
NEK2-DT MYLK3 QTMAN LOC124902827 MRPS33 MEF2C-AS1 GNAI2 SNTB1 AC021785.1 ELL COQ2 VAV2 PAFAH1B2 RB1-DT TMEM14C ENSG00000272086 PLA2G4E-AS1 AL161772.1 UQCC6 ENSG00000279491 UBE2L3 LINC00665 STK35 FRMD5 UCHL1
SPESP1 AC025280.1 AL691482.3 ZNF134 SRR PXYLP1 SNORA24 LIAS MIR3613 AC093278.2 B3GALT9 ZSWIM2 AP002008.1 AEBP2 CNN3 ABCA2 VPS13C LPIN2 CYB5D2 ENSG00000274915 SACK1G SIRT7 MCTS2 MAGIX LINC00358
AC097358.2 C2CD5 CIITA SELENOW ANKRD35 ZNF433 ENSG00000224415 LNC-LBCS VPS28 AC092611.2 ECSIT CIMIP2C AL161756.1 ENSG00000234323 IAH1 MIR3190 CRIM1-DT HOGA1 NUP43 NEU4 CYSRT1 AC068790.3 TIMM44 SNORA48 TOP1MT
C2orf69 ARRDC3 SETD3 TAF8 DPCD TUFM POGLUT2 CRYBG3 ENSG00000256083 DBT LINC02642 ZNF436 SUPT20H PEX5 AF129408.1 RARG RNF213-AS1 SCRIB SPMIP2 AC084211.1 LBH ITGA3 LOC105371899 PIGM FLVCR1
AL392083.1 BRD3OS GATA2 AC087500.2 SULT1B1 RBM15B HMG20B ENSG00000249673 NAP1L4 MIR7155 TMEM100 ENSG00000122043 CNIH3 TUBB4B RIPK1 TCP11L1 EIF3J LOC107986837 TMEM80 SPRTN SYAP1 NLRP1 LINC01144 MYO1B-AS1 H3C6
MAST1 BBIP1 ENSG00000226213 RHBDD1 ENSG00000231802 BORCS8 RHBDL1 SCRN1 ENSG00000258017 ENSG00000280431 DNAJA1 SNHG11 SCAMP5 RARS1 ENSG00000249372 LINC01013 HECTD4 CLCN5 RAB6C-AS1 ISCA1 RANBP9 AC010163.1 MGAT5B CDC26 RPA3
CPSF1 SCRN3 PCBD1 SASH3 TSEN34 NANS TMEM223 ENSG00000224361 MMP3 AP000254.2 MPZL3 RBPJ SGSH C1orf105 FASTKD4 UBXN2B TLE6 DPF3 TOMM70 AC063962.1 ARHGEF9 RPL36A ELMOD3 SYK PROSER2
RNA5S6 AC010271.2 PPA2 TLK2 ABL1 USP38 TRAPPC14 H2BC13 ENSG00000259316 PMEPA1 RTN3 KMT2A CDC25A RNU6-675P EIF3D AL157413.1 METTL21A SARAF EIF2B4 KDSR FOSB FZD1 OPA1 RHCE ENSG00000280231
CYB561A3 CNOT7 ADAT3 HLA-DMB SMG1P3 LCK PITPNA-AS1 FOXK2 RASGRF2 SMG7 SEPHS1 GMFG ZNF668 SLC26A4 DNAJC24 INTS13 TFE3 ENSG00000271680 GAS7 POLR3D LAMTOR3 ENSG00000270856 CUL3 MISFA RNF217
SNX19 PART1 LINC01089 SIRLNT AC008966.2 ZNF252P-AS1 DNPEP MIR1915 NUP188 C19orf73 CHN1 CHMP6 AFF4-DT MAP4 SPRED1 TRAPPC6A MFHAS1 AC015712.1 DYNC2I1 TFDP2 RHOJ CARD8 ZFP64 SLC2A4RG DDX47
COX11 MRPL28 NIN RPS3A RNU6-430P CADPS RASSF4 SON TEDC1 SLFN12 PNPLA6 SAT2 SEMA3B VIM NHLRC3 ZNF556 RPL7P30 BICD1-AS1 ENSG00000274293 ARL17B GADD45GIP1 MTND6P14 AC009965.1 RANGRF AL445307.1
SSBP4 AL121761.1 CASKIN1 EPN1 TRMU TRIM38 E4F1 ENSG00000260622 ENSG00000262099 PPP2R1B DCUN1D3 KIF15 PATL1-DT ZNF524 SCARNA2 THAP4 FER RNASEH1 LOC102723834 TMEM179 ELN CFAP20 ZNF511 ENSG00000151067 SLC7A5P1
CBLL1 FIGN LARP4B ENSG00000283010 COL21A1 POU6F2 APP NOMO1 SVIL DNAJC3-DT CAPN10 ZNF276 AC126178.1 PPM1K ENTHD1 KIF23 RN7SL525P AC104695.4 SYT7 RPS20 ENSG00000260572 ADAM15 AC092143.2 WWTR1 C11orf24
LOC105374428 RPL23P11 ARB2A WBP4 PCBD2 BST1 SMG1 TMEM25 GGA1 SAMD4A SH2D3C PARP12 PPWD1 ARHGAP18 LENG9 ENSG00000116957 MTSS2 SERINC2 RNGTT FMN2 ADAMTS10 PSMB7 MYO5B PDCL3P6 IPO11
LOC101928894 AP1M1 AL031432.3 ZNF613 RAB40B SMC4 AC097372.1 HDAC1 INTS9 ACOT8 NR3C2 RSBN1 ZNF625 NDUFA6-DT ALAD ZNHIT3 PLK1 DUSP10 LINC00869 EHD2 CASTOR1 NCR3 ENSG00000267552 PPFIBP2 RPL22L1
SLC16A2 RAPGEF1 ENSG00000230185 UBA7 MIR4458HG DLGAP1-AS6 CEP55 AC125494.1 TMEM260 ENSG00000256004 MIR657 XAB2 CETN3-AS1 BARHL2 PPP1CC FUS AL391704.2 ENSG00000228175 PNPLA2 NMRK1 AC007513.1 CCDC24 ZSCAN12 RNU6-927P MT-TY
MED11 BAG2 ASPN LYRM4 AC073869.5 MAP3K7CL RIMS1 AC084018.2 MITD1 MGAT1 AC117383.1 ENSG00000268107 SFRP1 ENSG00000279753 MXD4 SLC41A1 GINS4 MED4 ENSG00000004866 INPP4B ENSG00000239265 GIN1 OCIAD1 ENSG00000262660 AC009403.2
ENSG00000229693 PHF7 ENSG00000275103 MIR23A OOSP1P1 SNAP25-AS1 RCC1L CRKL ARMC1 ZNF418 ITGB1BP2 SLC39A6 RWDD4 BUD23 ARMH4 PIK3CG PUM2 ENSG00000227036 HOXA11-AS AL360014.1 TENM3 ZFAND6 AC020978.4 SNRPN MIER1
DPYSL5 THUMPD1 SLC2A1 CTSS EFCAB14 MSL3 CASZ1 ENSG00000240063 POLR1C AC131971.1 ENSG00000214369 AC010542.2 JMJD7 LINC03021 TAOK3 ENSG00000235354 TBC1D10A MYL12A MIR1915HG BCS1L AK4 FAM133A DOK4 EFHD1 LRRC24
ENSG00000281620 LINC02389 STAG2 SLC8A1 PEX39 NSMCE1 MAN2A1 ENSG00000272916 GID4 SNAI1 HSF2 ENSG00000237174 ZNF581 FAAP20 MCM8 AL049569.1 SPINK4 CLUHP3 C12orf60 UNC13D ENSG00000231079 RPLP2 NAPRT ZSCAN5A-AS1 RPL18
MAP4K3 ENSG00000273106 DGAT1 SDSL TUBB2BP1 RN7SL847P LOXL3 ENSG00000250362 WDR45 EPHA2 NEIL2 NUF2 APELA AC074032.1 GAB3 KPNB1 DNM3 SCNN1A MIR320A MGA FAM111B ENSG00000270607 ACAT2 NUP37 AL590705.1
REPIN1 AC103740.2 MEGF9 XPC OAZ1 RNF31 ZNF451 SRP68 KANSL2 ENSG00000260865 KNDC1 MIR4500HG ANKRD17 AC004771.3 RNF214 COPS5 GOLGA1 WDR47 UBAC2-AS1 ENSG00000256262 SEMA4A DLST MTCH2 ENSG00000231304 MYH9-DT
GHRHR HDAC5 MAP3K14 MANEAL PECR YBX1 RAD51AP2 MEPCE N4BP2L1 GLI1 BZW2 MAP1LC3B ZNF703 CREBZF RPS27A ADAM7-AS2 PTBP2 PARK7 ACAA1 ENPP7 ENSG00000241990 ENSG00000259712 ENSG00000237234 TDRD3 DIAPH1-AS1
PLEKHG1 SS18L2 NSMAF CLHC1 RBM42 U8 ALKBH3-AS1 ENSG00000249312 RNF187 ENSG00000233058 PTGER1 N4BP1 MKRN3 GSN AC004839.2 ENSG00000249249 LMTK2 CD27-AS1 HSPA13 AC079305.3 DIP2A AKR1C3 FAM217B TESPA1 PCBP1
NIPSNAP1 STARD7 SSPN-AS1 JCAD SCO2 KSR1 ZC2HC1C SLC39A11 ENSG00000203497 AC018653.3 ENSG00000259953 FBF1 MIR6090 OLR1 TRAPPC9 ENSG00000236386 LYPD1 STK32B ONECUT2 E2F3-IT1 NEK1 AMH CENPN TFCP2 SCARB1
ITGAL SMAD2 ENSG00000256566 RFK PAG1 ENSG00000250519 FAF1 NSF WDR55 ATMIN ZNF292 RAPH1 AC090587.2 C6orf136 ZNF460-AS1 IER3 IFITM2 SGK3 TMEM250 MGMT LINC02181 BHLHE40-AS1 GAB2 ENSG00000267395 BRD10
ZNF833P KIAA1143 ARRDC2 SPOUT1 LSM6 CUX1 DDX1 SLEAR ATG10 TMEM191A CAMKMT ATG4C PAFAH2 GFI1B ENSG00000263627 UBE2G2 RNFT1-DT ZNF85 AC068205.2 MIGA1 ENSG00000266256 FASTKD1 LOC105372705 SYNE1-AS1 GPX1
NUP210 NFS1 HSD11B1-AS1 ARGLU1 ENSG00000255471 AC006460.1 KCTD21 TRAF3 IRAG1-AS1 ENSG00000279221 DPY30 VARS1 NHLRC2 LAMTOR5 LOC391092 TMEM38B LINC01562 MIR3155A CARMIL1 FIZ1 ARHGEF3 LINC02044 ZNF317 ENSG00000267662 ENSG00000230024
AC107072.1 NWD1 LMAN2 MCCC2 IRAG2 DDIT4 KYAT3 MDH1 DDX24 ENSG00000229647 RAP2C-AS1 RNU5F-1 BRIX1 ZC2HC1A ZNF397 LOC124900426 PDE2A COL18A1 CEP128 RELB NCOA1 ELP3 RHOC AC009686.1 RN7SL660P
ISY1-RAB43 AL161729.4 MIR4754 AL162595.2 ACLY ENSG00000217488 MAP1B LIN54 ZNF823 RNU6-912P RNA5SP146 C11orf91 DNAJB9 AC003102.1 RABIF MTERF4 ENSG00000258529 ENSG00000280129 POLR3E PIK3R3 SLC7A6 HMGA2 ZWILCH MARK3 MIR2113HG
RAB3D PHYHIP AC084291.1 ESR2 ENSG00000254842 RNA5SP283 PRSS29P CACNA2D1 MATN1-AS1 ENSG00000230428 GALNT12 CCDC159 CTSB MIR3170 ENSG00000244879 ITGB7 PDE4D ASB13 INTS10 TET2 FAM222B ENSG00000283156 TRIM55 AC012065.1 AGFG1
